Set: ash1l
Species: Homo sapiens
Database: Harmonizome dataset GeneRIF Biological Term Annotations
Description: ash1 (absent, small, or homeotic)-like (Drosophila). This gene encodes a member of the trithorax group of transcriptional activators. The protein contains four AT hooks, a SET domain, a PHD-finger motif, and a bromodomain. It is localized to many small speckles in the nucleus, and also to cell-cell tight junctions. [provided by RefSeq, Jul 2008] (NCBI Entrez Gene Database, 55870)
Set type: biological term
Association: gene-biological term associations from literature-supported statements describing functions of genes
Measurement: association by literature curation

Genes (8):
- ASH1L (ASH1 like histone lysine methyltransferase)
- DBET (D4Z4 binding element transcript)
- EHMT2 (euchromatic histone lysine methyltransferase 2)
- FSHMD1A (facioscapulohumeral muscular dystrophy 1A)
- KMT5A (lysine methyltransferase 5A)
- NSD1 (nuclear receptor binding SET domain protein 1)
- NSD2 (nuclear receptor binding SET domain protein 2)
- SETD2 (SET domain containing 2, histone lysine methyltransferase)
